Gene list: SC-8005 (ESR1)
Species: Homo sapiens
Database: Harmonizome dataset NURSA Protein Complexes
Set type: protein complex
Association: protein-protein complex associations by identification of protein in complex recovered using IP-MS
Measurement: protein complex by immuno-precipitation followed by mass spectrometry

Genes (174):
ACTA1, ACTB, ACTBL2, ACTC1, ACTL6A, ACTL6B, ACTN3, ACTN4, ALYREF, ARID1A, ARID1B, ARID2, BAG3, BCL7A, BCL7B, BCL7C, BRD7, CAPZA1, CAPZB, CCAR2, CCT2, CDC5L, CSTA, CTTN, DAB2IP,
DAXX, DCD, DDB1, DDX17, DDX21, DDX5, DDX50, DHX9, DKC1, DNAH5, DPF2, DPF3, DSG1, DSP, EEF1D, EFHD2, EFTUD2, ELAVL1, ELOB, ELOC, ESR1, EWSR1, FBL, FLG2, FLNA,
GAPDH, GAR1, GLYR1, GREB1, GTF2I, H1-1, H1-3, H1-5, H2AC8, H2BC10, H4C16, HDAC1, HGS, HNRNPA1, HNRNPA2B1, HNRNPA3, HNRNPF, HNRNPK, HNRNPM, HNRNPR, HNRNPU, HRNR, HSP90AA1, HSP90AB1, HSPA1B,
HSPA1L, HSPA5, HSPA6, HSPA8, HSPA9, HSPB1, ISCA1P1, ISG15, JUP, KHDC4, KPNA1, KPNA2, KPNB1, LMNA, MATR3, MTA2, MYL12A, MYO1C, NHP2, NOLC1, NONO, NOP10, NOP56, NPM1, NUCLEOLIN,
NUMA1, P3H1, PARP1, PCBP1, PCBP2, PCMTD1, PHF10, PPIB, PQBP1, PRDX1, RAB1B, RBM15, RBM25, RBMXL1, RFC3, RPL11, RPL18, RPL23, RPL23A, RPL24, RPL31, RPLP0, RPLP1, RPLP2, RPS13,
RPS14, RPS16, RPS18, RPS19, RPS27A, RPS3, RPS7, RPS8, S100A9, SEPTIN9, SFPQ, SIN3B, SIRT1, SMARCA2, SMARCA4, SMARCB1, SMARCC1, SMARCC2, SMARCD1, SMARCD2, SMARCD3, SMARCE1, SNRPD2, SNRPD3, SNU13,
SPTA1, SRSF7, SS18, SS18L1, STAM, SYNCRIP, TARDBP, TOGARAM1, TOP1, TOP2B, TPM2, TPM3, TUBA1B, TUBA3E, TUBB, TUBB4B, TUBB6, UBTF, VIM, VPS28, WBP11, WDR5, YWHAZ, ZNF185
